LRRC20 (Homo sapiens): relations recorded in curated interaction databases

LRRC20 interacts with ACTA2 (BioGRID) [PMID 33961781]; ACTB (BioGRID) [PMID 33961781, 35271311]; ACTBL2 (IntAct/BioGRID) [PMID 28514442, 33961781]; ACTC1 (BioGRID) [PMID 33961781]; FBXO7 (BioGRID) [PMID 27503909]; FOSL1 (BioGRID) [PMID 33961781]; GPN1 (BioGRID) [PMID 33961781]; PCNA (IntAct) [PMID 26030842]; POTEI (BioGRID) [PMID 33961781]; SUGT1 (BioGRID) [PMID 33961781]; TOM1 (IntAct/BioGRID) [PMID 32296183]; ZBED1 (IntAct/BioGRID) [PMID 25416956, 32296183].